protein insertion into mitochondrial inner membrane
Danio rerio, Gene Ontology annotations

The processes mediating the insertion of proteins into the mitochondrial inner membrane. Mitochondrial inner membrane proteins can get inserted from the cytosol, by crossing the outer membrane and being guided by an inner membrane translocase complex into their final destination in the inner membrane. Some proteins present in the intermembrane space can get inserted into the inner mitochondrial membrane. Finally, some proteins are inserted into the inner membrane from the matrix side of the membrane.

Identifier: GO:0045039
Synonyms: mitochondrial inner membrane protein import; protein import into mitochondrial inner membrane; protein transport into mitochondrial inner membrane
Parent terms: is a inner mitochondrial membrane organization; is a mitochondrial protein import pathway
Aspect: biological process
Evidence codes: IBA biological aspect of ancestor; IEA electronic annotation; ISS sequence or structural similarity; TAS traceable author statement

Genes annotated directly (7):
- agk (acylglycerol kinase): involved in, ISS
- romo1 (reactive oxygen species modulator 1): involved in, IBA
- timm10 (translocase of inner mitochondrial membrane 10 homolog (yeast)): involved in, IBA; IEA
- timm13 (translocase of inner mitochondrial membrane 13 homolog (yeast)): involved in, IBA; IEA
- timm22 (translocase of inner mitochondrial membrane 22 homolog (yeast)): involved in, IEA; IBA
- timm23a (translocase of inner mitochondrial membrane 23 homolog a (yeast)): involved in, TAS PMID:12154367
- timm9 (translocase of inner mitochondrial membrane 9 homolog): involved in, IEA
